Organism: Homo sapiens
Source: Harmonizome dataset GAD Gene-Disease Associations
Set type: disease
Association: gene-disease associations curated from genetic association studies
Measurement: genetic association by data aggregation from genome-wide association and other genetic association studies

Genes (23):
ABCB1, ARID5B, CEBPE, CYP3A4, FCGR3A, GSTM1, HLA-DQA1, HOXD4, IKZF1, IRF8, KCNE4, KCNMB2, MAP1LC3B2, MTHFR, MTR, MTRR, NR3C1, P2RX7, PARD3, RYR2, ST6GALNAC3, TYMS, ZNF230

Gene list: leukemia, lymphoid
